Organism: Bos taurus
Source: Gene Ontology annotations
Aspect: cellular component
Evidence codes: IBA biological aspect of ancestor; IEA electronic annotation; ISS sequence or structural similarity

Genes annotated directly (4):
- CUL7 (cullin 7): part of, IBA; IEA
- CUL9 (cullin 9): part of, IBA
- FBXW8 (F-box and WD repeat domain containing 8): part of, IBA; IEA
- SKP1 (S-phase kinase associated protein 1): part of, ISS

GO term: Cul7-RING ubiquitin ligase complex
A ubiquitin ligase complex in which a cullin from the Cul7 subfamily and a RING domain protein form the catalytic core; substrate specificity is conferred by a Skp1 linker and an F-box protein.
Identifier: GO:0031467
Synonyms: CDL7 complex; CRL7 complex; cullin-RING ligase 7; SCF7 complex
Parent terms: is a cullin-RING ubiquitin ligase complex
